Terpenoid backbone biosynthesis
Homo sapiens, miEAA, KEGG mature

microRNAs (357):
hsa-miR-4775, hsa-miR-423-5p, hsa-miR-4757-5p, hsa-miR-4728-5p, hsa-miR-4665-5p, hsa-miR-8485, hsa-miR-8064, hsa-miR-6744-3p, hsa-miR-4485-5p, hsa-miR-649, hsa-miR-514b-3p, hsa-miR-218-5p, hsa-miR-6751-5p, hsa-miR-4651, hsa-miR-3689a-3p, hsa-miR-6734-3p, hsa-miR-4279, hsa-miR-1227-5p, hsa-miR-29c-3p, hsa-miR-195-3p, hsa-miR-202-3p, hsa-miR-301a-3p, hsa-miR-4639-3p, hsa-miR-210-3p, hsa-miR-3179,
hsa-miR-33a-3p, hsa-miR-527, hsa-miR-6742-3p, hsa-miR-940, hsa-miR-519b-3p, hsa-miR-3925-3p, hsa-miR-513c-5p, hsa-miR-1292-3p, hsa-miR-4783-3p, hsa-miR-3184-3p, hsa-miR-6890-3p, hsa-miR-6808-5p, hsa-miR-6756-5p, hsa-miR-548ab, hsa-miR-302e, hsa-miR-5692c, hsa-miR-1228-3p, hsa-miR-20a-5p, hsa-miR-6766-5p, hsa-miR-4433b-5p, hsa-miR-4505, hsa-miR-128-3p, hsa-miR-20b-5p, hsa-miR-6762-5p, hsa-miR-603,
hsa-miR-5692b, hsa-miR-4295, hsa-miR-4776-3p, hsa-miR-3150b-3p, hsa-miR-514a-3p, hsa-miR-16-5p, hsa-miR-23b-5p, hsa-miR-6858-5p, hsa-miR-548h-5p, hsa-miR-6893-5p, hsa-miR-6506-3p, hsa-miR-660-3p, hsa-miR-6864-5p, hsa-miR-7151-3p, hsa-miR-31-3p, hsa-miR-559, hsa-miR-30a-5p, hsa-miR-769-5p, hsa-miR-155-5p, hsa-miR-4447, hsa-miR-548y, hsa-miR-4784, hsa-miR-331-3p, hsa-miR-1224-5p, hsa-miR-106b-5p,
hsa-miR-627-3p, hsa-miR-6499-3p, hsa-miR-6795-5p, hsa-miR-6852-5p, hsa-miR-4722-3p, hsa-miR-7110-5p, hsa-miR-4659b-5p, hsa-miR-29b-3p, hsa-miR-19a-3p, hsa-miR-5193, hsa-miR-5697, hsa-miR-6513-5p, hsa-miR-6807-5p, hsa-miR-147b-3p, hsa-miR-23b-3p, hsa-miR-328-5p, hsa-miR-766-3p, hsa-miR-4676-3p, hsa-miR-877-3p, hsa-miR-6840-3p, hsa-miR-608, hsa-miR-183-5p, hsa-miR-130b-3p, hsa-miR-519c-3p, hsa-miR-6827-5p,
hsa-miR-548aq-5p, hsa-miR-4519, hsa-miR-369-3p, hsa-miR-5787, hsa-miR-615-3p, hsa-miR-676-5p, hsa-miR-6765-5p, hsa-miR-130a-5p, hsa-miR-651-3p, hsa-miR-6785-5p, hsa-miR-548ay-5p, hsa-miR-1283, hsa-miR-518a-5p, hsa-miR-3176, hsa-miR-148b-3p, hsa-miR-128-2-5p, hsa-miR-548s, hsa-miR-98-5p, hsa-miR-3160-5p, hsa-miR-6842-5p, hsa-miR-520g-3p, hsa-miR-520d-3p, hsa-miR-6799-5p, hsa-miR-548b-5p, hsa-miR-769-3p,
hsa-miR-552-5p, hsa-miR-548as-5p, hsa-miR-548bb-5p, hsa-miR-1267, hsa-miR-2355-5p, hsa-miR-520h, hsa-miR-34b-3p, hsa-miR-4686, hsa-miR-27b-3p, hsa-let-7b-5p, hsa-miR-374a-5p, hsa-miR-30c-2-3p, hsa-miR-106a-5p, hsa-miR-452-5p, hsa-miR-215-5p, hsa-miR-4524a-3p, hsa-miR-583, hsa-miR-548d-5p, hsa-miR-6504-3p, hsa-miR-4670-3p, hsa-miR-6752-5p, hsa-miR-1343-3p, hsa-miR-548az-5p, hsa-miR-124-3p, hsa-miR-6780a-5p,
hsa-miR-1827, hsa-miR-520b-3p, hsa-miR-4465, hsa-miR-4731-5p, hsa-miR-4433a-5p, hsa-miR-4438, hsa-miR-21-5p, hsa-miR-6885-5p, hsa-miR-140-3p, hsa-miR-377-3p, hsa-miR-8063, hsa-miR-661, hsa-miR-6888-3p, hsa-miR-1260b, hsa-miR-3124-3p, hsa-miR-526b-3p, hsa-miR-335-5p, hsa-miR-6868-3p, hsa-miR-607, hsa-miR-193b-3p, hsa-miR-6758-5p, hsa-miR-92b-3p, hsa-miR-9-5p, hsa-miR-6788-5p, hsa-miR-708-5p,
hsa-miR-6834-3p, hsa-miR-30b-5p, hsa-miR-548t-5p, hsa-miR-1301-3p, hsa-miR-374b-5p, hsa-miR-5590-5p, hsa-miR-338-3p, hsa-miR-5087, hsa-miR-23a-3p, hsa-miR-548as-3p, hsa-miR-3145-5p, hsa-miR-3926, hsa-miR-2115-3p, hsa-miR-28-5p, hsa-miR-103a-3p, hsa-miR-6845-5p, hsa-miR-329-3p, hsa-miR-3689c, hsa-miR-3666, hsa-miR-93-5p, hsa-miR-30e-5p, hsa-miR-641, hsa-miR-6881-3p, hsa-miR-548a-5p, hsa-miR-4705,
hsa-miR-548am-5p, hsa-miR-373-3p, hsa-miR-1976, hsa-miR-454-3p, hsa-miR-3120-5p, hsa-miR-30b-3p, hsa-miR-548w, hsa-miR-4284, hsa-miR-520a-3p, hsa-miR-548ad-5p, hsa-miR-3973, hsa-let-7a-5p, hsa-miR-23a-5p, hsa-miR-141-3p, hsa-miR-6850-3p, hsa-miR-346, hsa-miR-302b-3p, hsa-miR-6727-3p, hsa-miR-3682-3p, hsa-miR-149-3p, hsa-miR-302c-3p, hsa-miR-3680-5p, hsa-miR-548ak, hsa-miR-3913-5p, hsa-miR-520c-3p,
hsa-miR-514b-5p, hsa-miR-32-5p, hsa-miR-4436b-3p, hsa-miR-19b-3p, hsa-miR-3910, hsa-miR-302d-3p, hsa-miR-29a-3p, hsa-miR-16-2-3p, hsa-miR-96-5p, hsa-miR-2113, hsa-miR-320a-3p, hsa-miR-3692-3p, hsa-miR-642a-3p, hsa-miR-3938, hsa-miR-6803-5p, hsa-miR-7106-5p, hsa-miR-192-5p, hsa-miR-6856-5p, hsa-miR-216a-3p, hsa-miR-302a-3p, hsa-miR-520e-3p, hsa-miR-6779-5p, hsa-miR-450a-1-3p, hsa-miR-548n, hsa-miR-8055,
hsa-miR-580-3p, hsa-miR-1304-5p, hsa-miR-548ah-5p, hsa-miR-3915, hsa-miR-548ar-5p, hsa-miR-1273h-5p, hsa-miR-4530, hsa-miR-7109-5p, hsa-miR-7153-3p, hsa-miR-3116, hsa-miR-1297, hsa-miR-548ae-5p, hsa-miR-6778-3p, hsa-miR-4659a-5p, hsa-miR-18a-5p, hsa-miR-3649, hsa-miR-1305, hsa-miR-519d-3p, hsa-miR-3714, hsa-miR-646, hsa-miR-873-5p, hsa-miR-548c-5p, hsa-miR-5008-5p, hsa-miR-6829-3p, hsa-miR-6747-3p,
hsa-miR-3139, hsa-miR-506-3p, hsa-miR-508-5p, hsa-miR-107, hsa-miR-6794-3p, hsa-miR-128-1-5p, hsa-miR-372-3p, hsa-miR-197-3p, hsa-miR-130a-3p, hsa-miR-30c-5p, hsa-miR-4490, hsa-miR-6887-5p, hsa-miR-4710, hsa-miR-3650, hsa-miR-30d-5p, hsa-miR-590-3p, hsa-miR-519a-3p, hsa-miR-26a-5p, hsa-miR-4689, hsa-miR-301b-3p, hsa-miR-1207-3p, hsa-miR-484, hsa-miR-1275, hsa-miR-1224-3p, hsa-miR-17-5p,
hsa-miR-105-5p, hsa-miR-548o-5p, hsa-miR-24-3p, hsa-miR-1281, hsa-miR-205-3p, hsa-miR-7845-5p, hsa-miR-490-3p, hsa-miR-4740-3p, hsa-miR-501-5p, hsa-miR-892c-3p, hsa-miR-642b-3p, hsa-miR-6783-3p, hsa-miR-4316, hsa-miR-504-3p, hsa-miR-30c-1-3p, hsa-miR-362-3p, hsa-miR-26b-5p, hsa-miR-3667-3p, hsa-miR-939-3p, hsa-miR-8057, hsa-miR-6872-3p, hsa-miR-6883-5p, hsa-miR-6864-3p, hsa-let-7e-5p, hsa-miR-375-3p,
hsa-miR-1260a, hsa-miR-3672, hsa-miR-548i, hsa-miR-3681-3p, hsa-miR-6804-5p, hsa-miR-4472, hsa-miR-27a-3p, hsa-miR-23c, hsa-miR-144-3p, hsa-miR-3609, hsa-miR-6089, hsa-miR-5009-3p, hsa-miR-4475, hsa-miR-1277-5p, hsa-miR-887-5p, hsa-miR-2276-3p, hsa-miR-142-3p, hsa-miR-7515, hsa-miR-4797-5p, hsa-miR-6791-3p, hsa-miR-219b-5p, hsa-miR-7853-5p, hsa-miR-4259, hsa-miR-548au-5p, hsa-miR-3682-5p,
hsa-miR-548ap-5p, hsa-miR-92a-3p, hsa-miR-548j-5p, hsa-miR-3122, hsa-miR-3617-5p, hsa-miR-3689b-3p, hsa-miR-186-5p
